Relations of Homo sapiens DNAH11 in curated interaction databases, through Pathway Commons

DNAH11 interacts with ANLN (BioGRID) [PMID 31586073]; DVL2 (BioGRID) [PMID 34299191]; NR3C1 (BioGRID) [PMID 31182584]; PRKN (BioGRID) [PMID 35256949]; PRNP (BioGRID) [PMID 36543142]; ZDHHC17 (BioGRID) [PMID 24705354].